eyelid hypoplasia
Mus musculus, Mouse Genome Informatics, Mammalian Phenotype annotations of single-gene genotypes

decrease in the number of normal cells in normal arrangement in the eyelid, typically resulting in decreased size

Identifier: MP:0013395
Synonyms: eye lid hypoplasia; hypoplastic eye lid; hypoplastic eyelid; hypoplastic eyelids
Parent terms: is a abnormal eyelid morphology

Genes whose perturbation gives this phenotype (2):
- Foxl2 (forkhead box L2): Foxl2<tm1Gpil>/Foxl2<tm1Gpil> PMID:15056605
- Gcn1 (GCN1 activator of EIF2AK4): Gcn1<em2Itohk>/Gcn1<em2Itohk> PMID:32324833
